miRNA-mediated gene silencing by mRNA destabilization
Sus scrofa, Gene Ontology annotations

An RNA interference pathway in which microRNAs (miRNAs) direct the cleavage of target mRNAs. Once incorporated into a RNA-induced silencing complex (RISC), a miRNA base pairing with near-perfect complementarity to the target mRNA will typically direct targeted endonucleolytic cleavage of the mRNA. Many plant miRNAs downregulate gene expression through this mechanism.

Identifier: GO:0035279
Synonyms: gene silencing by miRNA, mRNA cleavage; miRNA-mediated gene silencing, mRNA cleavage; mRNA cleavage involved in gene silencing by microRNA; mRNA cleavage involved in gene silencing by miRNA; mRNA destabilization-mediated gene silencing by miRNA
Parent terms: is a miRNA-mediated post-transcriptional gene silencing; is a mRNA destabilization
Aspect: biological process
Evidence codes: IEA electronic annotation

Genes annotated directly (2):
- AGO2 (argonaute RISC catalytic component 2): involved in, IEA
- CNOT6 (CCR4-NOT transcription complex subunit 6): involved in, IEA
